Transcription factor: CREB3 (cAMP responsive element binding protein 3)
Species: Homo sapiens
Database: ChEA3 tissue library, lymphatic
Content: genes co-expressed with the factor in samples of this tissue

Co-expressed genes (300):
RP1-130H16.18, NRBP1, NUDT6, RXFP1, PPIB, PSMB2, TMBIM6, PSMB7, SELENOS, ABHD4, RP11-762I7.5, OGDH, COPS6, AC008074.1, ATG4A, PTS, STOML2, C10orf95, TMEM179B, NOP10, SLC25A3, XRCC1, SCAMP3, LXN, CIDECP1,
MUL1, TMEM147, TYROBP, TMEM219, DCTN2, TMED1, UQCRC1, UBE2F, HEXIM2, BCL2L12, BST2, PSME1, NRXN2, TOR1AIP1, ATOX1, RTF2, NTPCR, COX7A2, PRDX5, SIRAL1, THYN1, BCCIP, ETFDH, NTHL1, CADM4,
SLC29A3, RHOA, FAM50B, BAD, GLRX3, CTC-435M10.3, GET3, KEAP1, OPTN, SDF2L1, BOLA3, TMEM59, RNF25, ZNF335, SIRT2, TMEM54, ATP5MF-PTCD1, VDAC3, ZNF143, MRPS22, MAPRE3, ZNF576, MISO1, NAE1, SLC44A3,
RNF167, CUEDC2, RABAC1, ABITRAM, NUBP1, C3, PSME3, OCEL1, MTX1LP, CALCOCO2, TEX264, DALRD3, MPV17L2, PDRG1, HDAC8, PALM2AKAP2, UROD, TMCO6, EIF2B3, GLYATL2, GFAP, EIF1, RP11-423E7.1, ALG8, PABPC1P3,
ACO1, MRPS15, RP11-96O20.4, SPA17, TREM2, SLC6A9, RPS16, YJU2, TNFRSF6B, DRC10, ZNF622, AF165138.7, SAMM50, PEX3, UQCR10, NFKB1, ABC13-48559800H2.1, ADCY2, RP11-578F21.6, ATP6AP2, STRA13, COPE, MBIP, NARF, PLSCR2,
CCDC124, NDUFB8P2, RHOC, ALKBH3, BUD31, AC138645.1, HYAL3, MON1A, ARHGAP19-SLIT1, AGMO, TMPPE, IL15RA, VPS45, TFPT, PUSL1, FAH, DCP1B, VPS26A, PMM1, NHEJ1, C11orf52, POLB, TTLL4, USP39, BABAM2,
RP3-391O22.3, HS3ST2, ATP6V0D1, SV2A, S100A6, RP11-428L21.2, PGC, MOSPD3, MOK, FGF16, AIMP1, GPS1, GAL3ST1, ACTR1A, SLC38A12, SPMIP6, CENPS, RP11-333E13.2, RPS4XP14, ELOVL1, ZNF833P, HTATIP2, HDAC11, RPL34P6, RP3-342P20.2,
CTHRC1P1, RPL35P2, RP11-730G20.2, ASIP, RARRES2, AUP1, TRIM32, TBC1D10A, RPS20P15, COLEC11, LRRC23, LPCAT4, SLC4A1AP, TRAF3IP2, CHRNB1, MKX, TMEM223, ILDR1, MARS1, GOLGA8Q, GSTP1, AP001258.5, MRPS10, GPX4, CTBP2P6,
TH, RAB2A, INMT-MINDY4, RP11-146E13.5, RP11-497J7.2, DEFB124, RASGEF1C, MKI67P1, EPO, PSMD9, CABYR, INSL3, RP11-378G13.2, RP11-92K2.2, RP11-588L15.1, GAPDHP62, FICD, PRIMPOL, TMEM176B, SYN1, RP11-684B2.3, SLN, ARHGAP1, TRAPPC1, ZFYVE21,
PSEN2, CCDC120, MTIF3, CRYZ, BBS12, PNPLA4, MKRN2, RP5-874C20.8, CNGB1, ARPC4-TTLL3, GUK1, FZD10, RP11-77K12.7, GCAT, BLVRA, EBF3, IFNA5, VCP, DECR1, COMMD7, AC016894.1, CA5BP1, ATP6V0B, JMJD6, CLN6,
BCKDHA, ERAL1, KLHL30, RP11-417N10.5, MIR1199, FAM221B, AP000662.9, TBX4, FAM149A, MYL7, AC010522.1, SCG5, CYCSP32, AC062016.2, RP11-142L1.3, RP11-491H9.4, FRMD7, RP11-109M19.4, RPL26P35, WASHC3, AMPD1, SAXO4, NDUFA8P1, PFN4, KLF3P1,
FRMPD4, AL590762.11, RP11-807C20.2, RP4-673D20.5, RPL23AP35, LGALS12, RPS17P5, PABPN1L, RP11-829H16.5, SDHDP2, MYL12BP2, RP11-883G10.1, TARBP2, RNF130, ZDHHC9, MTNR1B, PXT1, ZNF519P4, EIF2S2P5, SKIC2, FAM228A, VKORC1, RPS3P2, RP11-314N13.10, AL355480.2
